microRNA set: NFAT protein binding
Species: Homo sapiens
Database: miEAA, miRPathDB GO Molecular function mature

microRNAs (2):
- hsa-miR-141-3p
- hsa-miR-9-5p
